GO term: retinol metabolic process
Species: Gallus gallus
Database: Gene Ontology annotations
Description: The chemical reactions and pathways involving retinol, one of the three compounds that makes up vitamin A.
Identifier: GO:0042572
Synonyms: retinol metabolism; vitamin A1 alcohol metabolic process; vitamin A1 alcohol metabolism; vitamin A1 metabolic process; vitamin A1 metabolism
Parent terms: is a retinoid metabolic process; is a primary alcohol metabolic process; is a hormone metabolic process; is a olefinic compound metabolic process
Aspect: biological process
Evidence codes: IBA biological aspect of ancestor; IEA electronic annotation; ISA sequence alignment; ISM sequence model

Genes annotated directly (3):
- LRAT (lecithin retinol acyltransferase (phosphatidylcholine--retinol O-acyltransferase)): involved in, IEA; IBA
- RBP4 (retinol binding protein 4): involved in, ISM PMID:11738088
- TTR (transthyretin): involved in, ISA PMID:1833190

Genes annotated directly: involved in, IEA (15):
ALDH1A1, ALDH1A2, BCO1, CEL, CYP1B1, DGAT2, DHRS3, DHRS7, PLB1, PNPLA4, RDH10, RDH11, RDH14, RDH8L2, RPE65

Genes annotated directly: involved in, IBA (7):
- RETSAT (retinol saturase)
- RDH16 (retinol dehydrogenase 16 (all-trans))
- LOC100859726 (retinol dehydrogenase 7-like)
- A0A8V0ZWZ7
- ADH1C (alcohol dehydrogenase 1C (class I), gamma polypeptide)
- RDH8 (retinol dehydrogenase 8)
- ADH6 (alcohol dehydrogenase 6 (class V))
